# TP53 (tumor protein p53) (part 3 of 11)

Organism: Homo sapiens
Source: GTRD 20.06
Method: at least one ChIP-seq meta-cluster of the factor in the promoter, -1000 to +100 bp from the transcription start site

Bound genes, continued:
AC130404.1, LINC02525, INPP5A, CCDC107, MARCHF6-DT, ZBTB35, NUDT18, ENSG00000256879, AC131212.1, ENSG00000261611, AL445307.1, CRHR2, MELTF-AS1, NT5DC3, DIPK1B, ENSG00000225022, MIR155HG, PRDM14, BLTP1, IGHV1-45, ENSG00000255338, TMEM156, ADGRE3, RPL21P42, SPDYA,
LINC01307, OPLAH, RPL23AP79, LAP3, PPP1R13L, TK2, PGGT1B, MIR3651, ENSG00000248693, IGSF23, ENSG00000261459, CYB5D2, AC093334.1, AC106732.1, AC087190.3, ADA, AC107980.1, DOK3, FMO5, ENSG00000234816, PORCN-DT, TPK1, NDUFV2P1, SARS1, IMPACT,
RBMS3-AS2, PTTG1, ENSG00000223669, AC024361.1, ENSG00000145075, ZNF26, AL713851.2, ASB8, EFNB2, ENSG00000257767, CHCHD7, GNGT1, LINC00654, AL354810.1, IHO1, ENSG00000243495, TRPC1, LINC00343, IGLV4-69, OR51F2, GIGYF1, SEMA6A-AS2, YWHAH-AS1, PLAGL1, LINC02068,
FAM131B-AS2, CFAP45, ENSG00000177173, SLC9B2, ZNF772, HSD17B11, ENSG00000264300, FAM174C, TMEM131L, NEXN, H3P1, CHRM3, ENSG00000279083, ZDHHC20P2, AL008636.1, S100A13, NAA50P2, MACROH2A2, ENSG00000202217, NECAB1, KCTD13, SLC67A1-AS, HOXD1, AL354696.1, STEAP2-AS1,
PLEKHD1, HIGD2B, ZNF287, DOCK5, AC125611.3, ENSG00000226363, OCIAD2, LOC101929470, MRPL36, ADCYAP1R1, CLDN2, SMIM14-DT, ENSG00000235189, MYL2, ENSG00000230952, ARRDC1-AS1, UBE2T, TNNI3K, FAXDC2, HMGA2, TTC28-AS1, SAMD9L, ENSG00000226330, PPTC7, ZNFX1,
ENSG00000253320, ELAC2, ENSG00000268804, CFAP206, PHF14, HNF4A-AS1, ENSG00000255138, FANCB, LINC01429, MIR4513, AC098934.4, SHISAL2A, AC009779.5, RPS24, PLA2G4D, PKN1, MOCS3, AL589935.1, NINJ2, RBM4, POLG2, POLE, POLR3K, DNAH14, SHCBP1L,
RNU6-2, LOC102724624, ENSG00000272815, ENSG00000233492, RPL10P16, MTPAP, ELOVL2-AS1, R3HCC1, ENSG00000280143, ENSG00000238166, RPL36P1, CICP12, ZNF781, MELK, VN1R107P, AL023693.1, AC011753.2, ENSG00000236535, VRK1, TRUB1, ENSG00000248921, WDR11, MIR8063, RANBP2, LOC124902727,
CD200, SNORD115-39, CAND1, OR2L13, ENSG00000237775, PACRG-AS3, MRPS10, GALNTL5, CYREN, MIR942, AC006547.2, ENSG00000259788, ENSG00000277971, ENSG00000277922, TRAPPC8, LINC00970, ENSG00000238072, RPL21P24, MAGEH1, LYRM7, OTOA, ENSG00000234142, AC005224.1, ANO4, IFNL4,
DIO2, SV2A, LOC124903931, AC144833.1, ENSG00000233514, ENTPD3-AS1, TM9SF1, ENSG00000278885, LINC00477, ENSG00000231884, SLC71A3P, UBE2D4, AL023806.2, SLC38A9, AC099487.1, HDAC11, ATP5MK, GMFB, ENSG00000248903, CLDN10, MIR4642, ICAM2, ENSG00000271618, AL021707.8, PRR15,
ENSG00000272277, RPL13AP26, SP1, TSNAX, ENSG00000245526, ENSG00000249278, LMO2, LOC124902537, CCDC88A, ENSG00000177418, RPSAP54, TWF2, ENSG00000270332, ENSG00000273618, S100B, RPL13AP3, ENSG00000279865, ENSG00000254396, ENSG00000237590, ENSG00000228481, SMIM10L1, RTP1, ENSG00000248846, TSLIG2, P2RY6,
RFPL3, AC040170.1, TMEM255B, ENSG00000252211, BNIP3P31, MTR, SAFB2, BMS1P1, TEX38, CCNQ, ENSG00000263343, MRPL9, KMT5B, ENSG00000204183, WDFY2, CCL16, PALM2, ENSG00000244167, MIR196A2, ENSG00000272562, FKBP15, KATNBL1, MIR4733HG, SLC25A6P3, AL161729.1,
ENSG00000230157, GFI1B, STOML1, ENSG00000128438, RPL23AP66, FCF1P9, GTF2IP4, PRSS35, FEZF1-AS1, NET1, BBS9, ADSS1, SGF29, TSSK1B, PRDM15, AC023449.2, AC010999.1, RNU6-1214P, CA14, CTR9, ZFP64, ITGB3, RRAGD, LOC285638, ENSG00000273472,
PRKAA1, ZNHIT6, ADGRF4, GMEB2, FRG2KP, DNAJB6P5, ZNF740, KIF15, MIR6821, BLOC1S5, OSGIN1, HLA-DQB1, RNU6-1223P, HOXB-AS1, LINC01018, ENSG00000256969, ENSG00000231471, ABCE1P1, HOXB-AS3, EMD, ENSG00000235371, MDH2, ENSG00000214429, PNMA8C, CHST11,
MIR6499, TBKBP1, MT-ND6, RYR2, ENSG00000272762, MEF2C-AS1, FGFR2, OR2W1-AS1, LRRC30, ENSG00000259490, ADGRL3, TMC5-AS1, TXLNA, LINC00239, LMAN1L, PCDHB15, ATP11C, RTN3, ENSG00000227163, MIR1296, GPER1, AC006441.3, ENSG00000283321, COTL1, MYO1C,
PPIAP48, PLPPR5, RBM42, ENSG00000280403, ZNF852, ENSG00000232736, ENSG00000224337, ENSG00000223398, ENSG00000259354, AC145285.6, ENSG00000276490, SIRPB2, AC063977.6, ERI2, PDCL2P2, RN7SL382P, LINC02941, ENSG00000279579, RTP5, KIF5A, RAD17, RAB14, PARN, SDF2L1, IL13RA2,
ENSG00000266959, ENSG00000213778, CD244, GMPPA, ATP5MC2, PPARGC1A, PPDPF, AC009137.2, SNORD116-15, H3C13, PLGRKT, CD163L1, ENSG00000228065, SYCP2, CDK19, HEATR5A, EEF1A1P31, EPN2, ENSG00000215067, ZNF426, CAPN6, WFDC6, HCCS, ELP4, ENSG00000250309,
TNFRSF8, CYP20A1, ENSG00000213594, CCDC8, RNA5SP429, ATMINP1, ITGA11, ENSG00000214772, RXRA, IFT74, ENSG00000255723, BRPF1, MUC13, ENSG00000248275, INPP4B, GRM8, FRYL, RAP1GAP2, ENSG00000248050, DACT3, MT1H, HSPA4, BAG3, FST, C1orf167-AS1,
RN7SL736P, LOC105369167, PCF11, MAP3K3, SLC12A5-AS1, ENSG00000233695, ENSG00000238266, AL591845.1, TP53TG5, ENSG00000251366, SNORA44, ENSG00000231593, LOC102546299, ENSG00000230138, TMEM250, PLEKHO1, DCUN1D1, COG2, ME1, OTUD7A, ENSG00000271560, ENSG00000256353, MIR3147, FBF1, FAM3A,
KRT73, ENSG00000170089, ENSG00000230400, CDKL1, ATG4C, AC004832.5, AC004691.1, AC011468.5, PIWIL2, GPR141, COL1A1, ENSG00000239395, PRSS16, OCLN, SLC25A18, SLC35A5, ENSG00000233246, SNORD46, HPS1, COL6A1, ENSG00000270868, ENSG00000233216, ENSG00000225774, RPS20P29, ISCUP1,
LINC02159, ENSG00000267282, TRIM22, YOD1, PLD2, ENSG00000216331, EPC1-AS1, NOP14, MMP1, CEP57, AC022364.1, IL21R, IGHVIII-47-1, TPSG1, BDKRB2, KIF26A, SNORD37, ENSG00000256044, RNA5SP243, CLCF1, ENSG00000279588, POLD3, FUBP3, MOBP, LINC01229,
INPP5F, RNU6-679P, GNRH2, MIER2, ENSG00000277465, CORIN, ENSG00000272822, MIR651, SLC2A5, TMEM260, TEX13C, AC069185.1, AC010271.2, PUF60, FO704657.1, ENSG00000256004, CIDECP1, RNU6-681P, VWA7, H2AJ, IGHVIII-25-1, ENSG00000230202, MIR203A, ZNF277-AS1, KCNK5,
DLX4, AP003031.1, AK7, PLOD2, NSMCE2, ENSG00000224416, GIT2, ENSG00000260430, LINC01527, MYBL2, CDC37, RNF11, ENSG00000271586, LOC101929270, PREX1, RN7SL546P, ENSG00000254779, S100A6, EPB41L3, EIF4EBP3, PDLIM7, SCAMP3, ENSG00000231728, DISC1, DLGAP4,
NSD2, B4GALNT1, BCAM, SNX17, ZNF497, RNU6-976P, TCEAL9, RNU6-394P, ENSG00000234043, ENSG00000244088, ZFAND5, ACER2, DHRS1, SLC25A5P1, EIF2AK3-AS1, RNU6-518P, ZNF56P, HEG1, CCNL2, ZNF536, RNU6-1330P, AP001970.1, AC114954.1, SERINC3, VPS37D,
IMMP1L, LMAN2L, AC008764.7, MIR4708, ACTG1, RNU6-1051P, WARS1, CRYGC, ZNF480, PTGS2, AL353651.1, MYEOV, STMN2, CNGA1, MIR3123, ENSG00000231468, HYCC2, FOXC2, STIMATE, AL139118.1, AP005436.3, RN7SL346P, ENSG00000201882, VRTN, AL590666.3,
ENSG00000258036, ZNHIT1, TRIM49D2, GLIPR1L1, ENSG00000256966, MIR548F4, ENSG00000258754, EDC4, ENAH, MIR34C, HSD17B4, PAFAH1B3, LINC00847, EPB42, TEAD2, SCP2, AF111167.1, ZNF502, DNAJC5B, ENSG00000227195, ENSG00000235062, LINC00251, AC135782.2, AHNAK2, TNFSF13,
MEI1, AICDA, KRT8P50, ASTILCS, ATP5MC1, ZNF556, ENSG00000260219, ENSG00000259522, UCA1, GUCY1A2, WWC1, RNA5SP42, IL17D, MARCO, LGALSL, PLEKHG4, MIGA2, RNU6-1180P, CHGA, ARHGAP22, DCTN6, LINC00951, ENSG00000266486, INTS6L-AS1, SAMD9,
PRKAG1, ENSG00000258967, LOC105378933, GPR87, ARL9, AR, IGLV3-10, RPL6P23, ENSG00000213058, SYMPK, CA8, AC024267.6, MKNK2, ENSG00000213400, ANKRD54, GPSM1, LINC02715, OTUB2, CNOT6, CILK1, NOTCH1, ENSG00000248121, NOL6, FAM78A, GLUD1P2,
TMEM43, AC245427.1, DDX19A-DT, ARL8B, ZNF324B, AL109838.1, AC006557.3, TIMM9, DDI2, ZBTB47, MT-RNR1, PRRX2, SNHG32, MIR4524A, NAPG, TMEM100, HMGN1P32, EPHA5, L3HYPDH, ENSG00000253702, INAFM1, PRKACA, CCL5, LRRC37A6P, HOXC13-AS,
ZNF132, SUPT4H1, NKX3-2, ENSG00000279093, ZNF146, ENSG00000275121, LIN7B, AP005329.3, FAM178B, IGLV7-46, PALM3, CD163, C11orf98P1, ENSG00000271538, EIF5A2, ZNF615, TASL, LOC100287290, LINC01726, COLGALT2, AC122129.2, GIGYF2, MARCHF5, ENSG00000228782, STAC3,
ASPA, CYB561D2, HOXC8, MIR31, BMAL2-AS1, NAA50, SLC6A2, ACSS1, AL133240.1, TUT4, LOC124902629, AC073367.1, ATP2A3, RN7SL612P, ZNF385C, PHKG1, ENSG00000225392, GRAMD1A, DLL1, MED13L, ZBTB41, MIR584, KCTD20, USP35, MIR26A2,
CCND1, AC004233.2, ITGAM, MIR3193, PAPOLA, TBX18, ENSG00000229970, ATG9A, ENSG00000239944, MIR409, IGHD3-16, ACSL5, SELENON, KAT6A, VAT1L, CLRN3, MEX3A, SLC1A7, HIPK1, ABI2, ERGIC1, GUCY1B1, ENSG00000259572, AL683813.1, C8orf82,
AC010542.4, ENSG00000274864, DKFZP434A062, LINGO2, TPI1, MIR4736, LINC02612, MTATP6P26, ENSG00000268797, UPRT, RN7SL845P, RDM1P5, LINC03235, MYO1B, PTDSS2, TXNRD1, MGAT2, GABRA1, MIR1282, BDH1, NCF2, AC021678.2, LILRA4, CKAP4, GLA,
ENSG00000223562, AL161431.1, AL512347.1, ENSG00000271853, TTC24, PPIAP44, AGTR1, CELF1, TYRO3, AL158801.3, AL136115.1, ABCC3, NCK1, APRT, CNOT4, MTND4P24, AL162713.1, ENSG00000237530, ENSG00000103832, POU3F3, ENSG00000257254, SGK3, IL20RB, VTCN1, TRIM56,
FAM107B, SLAIN1, TLR6, NFIL3, GSDMB, ENSG00000241889, GINS3, CRTAC1, LINC02210, RTCA, LOC124903587, RPL18A, ENSG00000229836, TRIM16L, CYCSP52, TCEA2, SCIMP, IGHVIII-5-1, TMEM69, ENSG00000279931, LINC03033, C6orf120, VXN, PILRA, SQLE-DT,
ENSG00000225446, ENSG00000266953, ENSG00000238058, LINC02547, TRPC6P10, RIN2, ENSG00000230337, ARHGDIA, MID1IP1, RPL36, METTL14-DT, ADNP-AS1, VTRNA2-1, ACVRL1, APOBEC3C, ENSG00000240027, CD6, RPL22L1, RPS6KL1, BORCS7, AKR1D1, AC087565.2, ENSG00000234648, DISP1, RPL7AP60,
EXOSC10, TGFBR2, AC068643.1, RNA5SP323, AIRE, ENSG00000256972, FIMP1, AC005759.1, KEAP1, SNX29P2, NFE2L3, RNU6-7, AL355482.1, ST6GALNAC2, SEC61G, ENSG00000227495, MIR891B, MDN1, AC027343.1, NUP93, OVCA2, NOC3L, AC007996.1, NF2, ABHD14B,
IL6R, MIR27A, MX1, ENSG00000271071, DDT, RNF10, LINC01703, DCTN6-DT, ENSG00000236741, AC140118.1, WWC2, ENSG00000280041, CLPTM1L, LOC124901635, DAP-DT, APOOP2, AC093627.3, ZNF625, RDM1, FHDC1, KATNAL2, CCND3, AC234778.2, ENSG00000254502, AC011456.1,
AC012513.1, ACSM2B, SLC17A4, AC104389.2, TPRKBP2, ENSG00000279319, NUFIP1, AP000911.1, AC007922.1, SNORD53B, ANXA13, MIR4497, SF3B4, ELP2, IL5RA, AC002470.1, MAU2, SLC22A4, METTL8, GBP4, HDAC3, ENSG00000204188, RUVBL1, AC008805.2, SPAG4,
TMEM144, ENSG00000259652, TMEFF2, LOC100420066, RUFY2, ENSG00000281267, SCTR-AS1, FXYD6-AS1, ENSG00000259074, AC010273.3, SATB1, RHOC, AL355075.4, SLC37A4, ENSG00000233830, RBM4B, ARL6IP5, KLHL26, CDC6, TTC4, ENSG00000276507, MRPL55, FBXL2, JRKL, IL36RN,
AC010168.2, TMEM135, NUTM2B-AS1, MIEN1, LNCOC1, SOX30, ACBD7, BSN-DT, SNRPG, PCDHGA6, LRRC38, PPRC1, ULK4, ENSG00000230457, LOC107985876, FAM114A2, GTPBP4, RNF149, MYOM2, SEMA5B, SAMD4B, ENSG00000268412, CLEC4GP1, SLC7A11-AS1, Z97989.1,
SNHG4, CCZ1, UHMK1, RAPGEF1, PXDC1, RNPEPL1, FXN, RNU4-33P, MTCO3P28, KDM8, ENSG00000249219, ENSG00000276073, HYAL2, ZSCAN16-AS1, ANGEL1, LOC124900471, GRB10, AC007563.2, ENSG00000249494, MIDEAS, ENSG00000241473, RIC8B, TM9SF3, RNU4-25P, LCA5L,
MBOAT1, CFTR, GNB3, LINC01270, LINC01638, ZFAND2A, LOC105375344, C9orf78, PRRG2, PPM1A, SNORD97, RPS16P6, FAM53B, TMEM167B-DT, ENSG00000217825, UBE2R2-AS1, MIR4300, NARF, TMPPE, ENSG00000260459, KRT17, KCNG1, SMCO1, AC068051.1, MPLKIP,
RNU6-977P, SRP14, ECD, POP7, KLHL33, ENSG00000244036, RN7SL774P, CCL27, ERF, ZNF544, PRPH, USP43, ENSG00000232595, ENSG00000274748, LINC02572, LINC00293, MYMK, CCDC194, RNF170, ZDHHC24, HEPACAM2, STEAP1, CARD18, GALR3, PBXIP1,
SLC25A47, ERICH6-AS1, ENSG00000231103, ST6GALNAC6, SRSF1, RNU6-297P, TREM2, IKBIP, NAA20, IFIH1, STPG4, SH3BP5L, ENSG00000250666, LRRC34, AC110288.1, FLCN, ENSG00000232756, HK1, RSPH4A, RNU6-196P, RHOBTB1, VPS25, TMA16, LNCOG, SYNGR3,
ENSG00000211682, ENSG00000228144, ENSG00000279874, MAZ, AC010319.3, HNRNPA1P64, AC027449.1, CERS4, LATS2, SAMD4A, TECTB, KRT18P1, SLC27A1, SLC30A5, NCBP2AS2, AL136301.1, ROSSALIND, EPHA4, ENSG00000280139, EFNA4-EFNA3, ENSG00000253445, MMP11, TNFRSF10A, ENSG00000261437, NOD1,
RNU7-95P, ENSG00000271187, BEST2, PACC1, PADI4, LCP2, BRAP, LHX4, LAIR2, ENSG00000175170, PCDHA11, SLC12A8, IL6ST-DT, ANKRD2, ENSG00000239527, MBLAC1, KCTD15, AC040914.1, MYO15A, LOC124901165, WASHC2FP, MIR188, TAFA2, TBX5, RNU6-1151P,
MEF2C-AS2, NCOA3, AC009902.3, HMCN1, SSPN, TIMM17A, ENSG00000238042, ENSG00000244723, LOC105372524, FDXR, AC015911.2, AC126763.1, ENSG00000232603, PDE4C, ENSG00000179082, RN7SL432P, AARS1, ASIC2, FAABTP, AL133320.2, LRIG2-DT, ENSG00000266865, COIL, PSMC3, ENSG00000253553,
NDUFS5, FLJ46284, CST2, ELANE, LINGO1-AS3, CLCN4, PEDS1, MIR941-5, BRAT1, GPR137, LOC124900372, TMPO, TMEM18, LINC03050, CTSB, NFATC4, ENSG00000280211, DLG1, MIR4756, GPATCH2L, PCDH1, MAT2B, LINC00290, DEPTOR, RNU1-19P,
SACM1L, AREL1, ANKHD1-DT, RN7SL288P, AC073486.1, HAT1, MIPEPP3, ARHGAP44, CKLF, AC099314.1, RPL31P28, ENSG00000261002, THRB, ATP2B1-AS1, IGHV3-63, RPS15AP16, PDPR, RPS17, SOX21-AS1, MRPL4, TMEM87B, NRG1, MON1B, MRPS14, MUC19,
IGHG1, PDXDC1, ENSG00000255104, C12orf42, ENSG00000239828, SLC26A2, RNU6-1165P, SLC39A3, RDH11, TTLL3, LOC124903667, DBR1, ENSG00000279821, SLFN13, SNORA57, TUBB3P1, ENSG00000229751, ACTN1-DT, ENSG00000144785, BRS3, EPX, SLIRPP2, MAFG, ENSG00000225046, FEV,
ENSG00000236307, ENSG00000234819, AP001189.5, FOXJ1, CLPX, USP21, EPB41L4A, LINC02971, SMASR, KCTD16, H3P3, PTPN1, PAN3, AC145625.1, MIR30A, ARMC8, PDZD2, MIR1915HG, AP001596.1, ZNF771, CNTD1, IGSF3, LVRN, AP002893.1, LOC124902888,
RNU7-165P, GRIP1, AZGP1, U47924.2, ENSG00000270504, ENSG00000246095, USP32, AL451042.1, IL1R1-AS1, ASIC1, HLA-H, ENSG00000226658, C2orf69, ASRGL1, INPP5J, REL, REX1BD, RIDAP1, MAP2K4, THAP10, SLC2A13, TBC1D19, STING1, ENSG00000231160, AC026316.2,
RMP64, AL359238.1, LINC01739, FNTA, CPD, ENSG00000280152, IFITM10, OR11K2P, ISM2, TMEM254, ZNF322, HACD4, CATSPERD, LSM7, RHOT1, SRGAP2B, YTHDF2, NFIA-AS2, GJC3, MCUR1, ENSG00000197445, EXOC8, AC034232.2, KCNE4, AP2A1,
ENSG00000240338, ENSG00000267980, PRTG, INSRR, ENSG00000228477, ENSG00000235959, AC024884.2, RABGAP1L-AS1, ENSG00000248821, ZNF727, FNDC10, LINC02090, PSMB1, ANAPC5, SPDL1, DPY19L2P2, STAT5B, DNAJB5-DT, RNA5SP478, UBXN10-AS1, IQSEC1, NPRL3, ENSG00000225935, CFAP100, ZNF84,
MAPK11, ZC3H12A, AC040934.1, ENSG00000273272, AC022098.4, TRBV30, EIF4G2, CACTIN, UBXN2A, LOC124902694, ENSG00000262990, SGPP2, RNU6-1216P, LOC124900528, ATP5MF-PTCD1, RNU6-274P, COMMD4, AC055720.1, SSR3, ARL5AP3, ENSG00000257146, PCDHGA9, AC130343.2, ENSG00000267337, CNTNAP3C,
AC078883.2, ENSG00000279029, ARHGAP29-AS1, AGMAT, AC004908.2, ENSG00000280104, CSKMT, GOLGA4-AS1, SAP30BP, ENSG00000280229, MIR410, ZNF235, RPL5P34, POM121, OAS2, ENSG00000232350, LOC124904039, HDAC8, AC106028.5, GALNT6, ENSG00000282306, TRBV5-7, AHRR, TMEM220, ACRV1,
OR6P1, AKR1E2, ENSG00000274798, AL137798.1, ENSG00000266728, SENP1, AC008060.2, MTRF1LP1, ARL2, C6orf132, CHEK1, SH3YL1, SLC49A4, ENSG00000227014, ZSWIM3, COPS4, RALA, DDHD1-DT, ABCD3, ROBO3, ENSG00000215156, AC007375.3, SFRP4, SNRPD1, RC3H2,
KDM2A, ENSG00000123009, ENSG00000233626, LINC02259, AP003774.1, OR5BN2P, ANAPC15P2, HYLS1, HAO2, UGGT2, PI3, ENSG00000254308, BSND, TMEM171, AC068385.1, KCNJ6, CBR1, PJA1, NR2F1-AS1, ITPK1, MCU, STK11IP, PPM1K-DT, DNAJC2, TPM1,
ENSG00000258445, ENSG00000259459, ENSG00000196390, ZNF687, RNU6-883P, DDHD2, RNF150, RALB, YBX1, AC069209.1, ENSG00000237090, C17orf58, AL122008.1, C6orf118, CGREF1, HSPA1L, ENSG00000228807, SYTL4, ENSG00000254336, PLIN4, ZNF714, CHORDC1, EPG5, C11orf65, APTX,
ROR2, OSGEPL1-AS1, USB1, LOC101929372, TDRD6, RNU7-1, TMEM9B, DHRS4L1, RNF115, ENSG00000267986, LOC124902824, ERCC5, RN7SL789P, CASP8, POU6F1, SLFN12L, RNU6-912P, CHIC2, TRMT2A, ZMYND19, SSBP4, EFNA4, ENSG00000223485, ENSG00000264697, ENSG00000280194,
MAP3K8, KLHL35, WDR87BP, TNC, MEAF6, RRP1B, ENSG00000273734, RANBP3-DT, TRAF6, ABCC10, GLE1, PRTFDC1, ENSG00000232553, ENSG00000213228, ENSG00000279809, AC119677.1, DGAT2, AL132819.1, RN7SL713P, ENSG00000163602, LBHD2, ENSG00000254887, JPH1, ENSG00000196395, MAP2K1,
TPD52L1, LARP1B, ENSG00000225806, PRR7, ISM1, AC012358.3, BTBD6, TEF, ENSG00000272442, IGHMBP2, ENSG00000267658, TEAD1-AS1, LOC105372146, UBE2H, ECI2, ZFY, CRYGN, NPHP3, MRTO4, AKTIP, ENSG00000224727, ZDHHC1P1, ENSG00000260103, ENSG00000260614, ENSG00000255432,
MIR3153, GANAB, PIGG, CTPS1, AKAP3, ACY3, KCNC3, PTMS, TPM2, SCARB1, ZNF629, TAP2, UBE4A, ENSG00000279611, GLI4, SCN11A, XRN1, KHSRPP1, SRSF8, KANK4, TOMM5, ENSG00000258311, PHF3, C8orf34-AS1, HSPB7,
MICB, CFLAR, EVI2B, AC087854.1, LINC02401, ENSG00000260641, AC098649.1, SNORA13, KCNJ11, HABP4, MIR5582, ARHGEF17, IGLV3-9, TRPM7, TSSK6, AL031733.2, LINC02331, PLIN3, FAM78B, MIR2113HG, AC084809.1, VEZF1, RAD51B, LINC01291, TESPA1,
KAT6B, ZSCAN22, AL031658.2, KCNB1, LINC02747, KU-MEL-3, PSD4, RHOBTB2-AS1, AC008622.2, SPTY2D1, NEMP2, TCAP, RWDD1, AL161638.1, ENSG00000204584, RNY3P3, APCDD1L, SRRT, ENSG00000266270, PGC, ANKMY1, PDE5A, RNU6-1137P, IQCM, CDK5RAP3P1,
SPAAR, SLC1A1, ACTN3, AC005324.5, RHPN1-AS1, ZNF474, CHRM3-AS2, BKGD, CCND2, ALG10B, ENSG00000277966, LINC00664, ZNF546, SNORD83A, AC097065.2, CBR4, ENSG00000252787, LINC02608, NECTIN3, ENSG00000270761, USP2-AS1, AC134978.1, RPS2P46, ENSG00000230521, ANO8,
ENSG00000270712, ENSG00000249920, KNTC1, RIMS4, LRCOL1, HAUS3, ENSG00000242507, DES, MKRN1, ENSG00000255518, SLC6A4, AC068189.1, ALDOA, ABHD15, AGFG2, GAL3ST1, SLC39A13-AS1, ENSG00000260239, CKAP5, ZNF705A, ENSG00000232375, LOC124900638, ZNF358, ENSG00000256311, AC113346.1,
LINC00850, GNA11, AEBP2, ENSG00000223282, ENSG00000226683, RNU5A-1, LRRN4, SLC26A10P, LYPD8, SLC9A3-OT1, MTMR2, ACTBL2, AC113143.1, AC011389.2, AC107308.1, MLC1, ENSG00000181741, SLC7A5, ENSG00000253639, VPS11, CTNND1, AL359715.1, FZD8, BLM, ADGRA2,
PI15, AC091965.1, ENSG00000279393, CDC26, ENSG00000226723, CPNE5, SNCA, H2BC7, EIF2AK3-DT, TARBP2, MTFR1L, PRRX1, ABI3BP, COX6CP5, AL122035.2, ENSG00000213160, ZNF283, ENSG00000279942, RBM38, MRPL12, CCDC28A-AS1, TM2D1, BLACAT1, MCM7, METTL14,
FRMD8, RBM14, AC027682.6, TOM1L1, AL360268.2, CLBA1, UGT1A5, ENSG00000230310, TVP23C-CDRT4, SMARCE1, LOC122526780, RASA3, RPL7AP5, LINC00661, AC073610.2, ATP5IF1, IGHVII-44-2, AC010487.3, SRF, TRPC6P7, GSTA4, SNX31, AC124319.1, AC100793.2, NCAM1,
ZNF630, LDLR, ENSG00000232202, LINC01303, MIR4739, ENSG00000279364, TMEM268, ENSG00000236474, FAM133B, AC008050.1, DNAH7, CD48, CC2D1A, AC119396.1, AC090948.1, LINC02236, RNA5SP496, CRB1, ENSG00000276535, AC245884.8, NDUFAF1, AL451081.1, PCDH7, LOC102723971, AP000721.2,
RETREG2, LINC00670, MIR4665, AC092920.1, KRCC1, WBP1, ALG13, DOHH, STARD4, ENSG00000229048, AC090971.1, DLK2, PSMB9, AC113391.2, ENSG00000264000, LRRC61, PARS2, MIR5707, GDPD1, CDIP1, RGCC, QRFP, SACK1D, WDR81, AL512357.1,
SNORD115-4, ART1, AC010761.2, PTCD3, ENSG00000248587, ENSG00000249345, BPIFA2, CIP2A, AL359878.1, TRMT5, ENSG00000278029, ENSG00000237687, EP300-AS1, ENSG00000239445, YBX1P9, SNORD114-15, MERTK, SPI1, RPL27P4, ICA1, CACNA1G, CLDN11, SECISBP2L, LATS1, CMKLR1,
PSMD7, SNX5, DCAF10, LOC102723701, SOCS2-AS1, CFAP126, ENSG00000283179, HDHD5-AS1, ENSG00000236420, LCEP1, ATG3, LINC02667, FAM174B, AC022706.1, CTRC, AKAP9, ZNF805, MRPL2P1, ENSG00000253126, SLC25A29, TECPR1, ENSG00000266707, MRPL50, ACTL8, GBP3,
AC032019.2, TRAJ34, ADAT2, ZFP1, PADI6, PCTP, DIS3L2, ZNF879, ENSG00000225039, CFAP300, CIMIP2A, BCR, NRIP3-DT, KCND3-IT1, CD27-AS1, EXOSC3, MIR190B, HSPA4L, RAET1E, ABHD13, HMGN5, METTL5P3, THTPA, ACE, PIK3AP1,
ENSG00000260352, RRP36, LINC00473, CD151, SCGB1D2, LINC00158, P2RY8, ATP6V1C1, CTU1, ENSG00000227973, RGL2, CHRNB2, RNU6-782P, ZFTRAF1, MPHOSPH10P1, AC007637.1, CABP1, AC084357.2, HYDIN, RGSL1, L34079.3, LOC100421141, CCDC30, YIPF6, CP,
CEP85L, AC005618.2, RPS3AP26, LY6H, SLC6A9, ATF6B, AC008572.1, RPL17P25, CEP152, RNU2-4P, ENSG00000279584, S100A3, LINC01091, ENSG00000242162, ENSG00000225371, ATXN3, PCK2, ENSG00000235298, MT1A, MIR4439, AL138995.1, ENSG00000230866, ZNF77, MIR320A, XPNPEP2,
LOC100128362, AC092675.1, SPEF2, DPCD, FNDC5, EPHX4, PLCE1, SMAD3-AS1, RPSAP65, CPSF7, KLRG2, LINC01932, EPB41L5, LIG3, TRAJ21, AC093916.1, ENSG00000279455, LOC124900284, ENSG00000274606, STK33, PRPF31, GRID1, LINC01639, LOC107986281, STX2,
ENSG00000250656, SERPINF1, ENSG00000249519, ERCC6, TRAJ12, ARHGAP35, STRADA, SNORA20B, RNU6-542P, MAP3K6, SMC3, PPFIA1, POLR3B, FAM20B, DUX4L18, FASTKD2, RNA5SP75, SIAH2, TMEM169, MAL2, LOC124904880, RPS3AP49, KBTBD2, MIR3649, AC103843.1,
PYY, LINC00543, ZNF770, ATPAF2, ARIH2, AL391497.1, ENSG00000233021, LINC02266, TLE1-DT, AC079336.1, NOMO2, ART4, FNBP4, DUT-AS1, ZNF655, RNU6-179P, DGKA, ENSG00000235280, PRMT5, PANK1-AS1, SLC39A14, COA3, PLAC9, AC108136.1, ENSG00000260526,
AL512444.1, KRTAP5-2, ENSG00000229672, FNDC8, ADORA2A-AS1, QSOX1, INHBA-AS1, AC027541.1, H2AC25, CAPRIN1, AL139420.2, ATG2A, ZSWIM5, ENSG00000278988, RPL10AP6, ZNF223, CFAP97D1, PRAMEF31P, AC135048.2, SNRK, POLM, CCDC71L, AC020978.4, XIRP2, IPO8,
ACOX2, LNPK, RN7SKP64, ENSG00000233674, KRT8P18, SCRN2, GPC2, ENSG00000281781, ENSG00000249312, RPL18AP5, ENSG00000279752, LOC105371006, ALYREF, BNIP3L, ENSG00000260350, STAMBP, LRRC37A3, ENSG00000272853, NABP2, MAFA-AS1, MRPL40, AFAP1L1, ENSG00000270916, GRIFIN, FNIP1,
RPL24, EIF3I, ATOSA, MAGEL2, HIST2H2AA3, TSEN54, METTL9, ANKRD40, AL596087.3, RN7SL147P, CD96, TOPBP1, AL355075.2, ENSG00000253226, IDNK, STPG1, LILRA1, REXO2, HSPB9, MIR199A1, AMER2, SORCS3, ENSG00000259564, PLEKHH1, RNU6-545P,
DHX34, AC012307.1, AC009522.1, LARGE2, LOC124900207, POLR3E, SP140L, GEMIN6, ENSG00000235510, SYT17, ENSG00000268107, IGBP1, TSSK5P, LINC00863, H2BC8, MED24, SPTBN4, USP42, AC137579.1, RFC3, MIR4684, ZEB1, AL391834.2, ENSG00000248288, UBR3,
SNORA48, PSMA3-AS1, LINC00940, HDAC5, RRN3P1, CEP57L1, LINC02550, ENSG00000262708, ADORA2A, OR5AK2, HAUS8, LOC105374796, AXIN2, ENSG00000279324, AC125257.2, CAPN14, DUS4L, CDKL5, FSIP2, RN7SL32P, LINC01392, COX10-DT, HSPA9, RBMS3, SCN3A,
VIM, GARIN3, ZNF417, CDH15, AP1B1P1, RAPGEF4-AS1, NCEH1, ENSG00000250731, TRIO, TRMT1, MICOS10-DT, ENSG00000279172, NMRAL2P, CT69, FADS3, NUDC, RAB34, MIR646, PSMD1, OSTC, MTMR9-AS1, RNU4-83P, AC096543.2, IKZF4, BAP1,
AC022035.1, DIRC3, FH, MRPL34, CHD4, AL360295.1, TMEM63A, ENSG00000280042, CNN2, PEF1, RNU6-504P, COL27A1, ENSG00000226853, PDLIM5, TRAJ61, TTC23, ENSG00000267506, DLGAP1-AS5, AC084781.1, MOSPD1, A2M, TRGV3, RPS5P5, CATIP-AS1, ARHGAP11B-DT,
AQP5, MIR130A, EVI5, NTMT2, UQCC4, ENSG00000272162, CHDH, PRIM2, FHIP2A, ENSG00000237646, TMLHE, CYSTM1, C4orf54, SLC25A1, ENSG00000267278, MAGEA11, AC087749.2, ENSG00000156273, CYP51A1-AS1, ATP6V1G1P2, CA12, SORCS1, RNU6-293P, CFLAR-AS1, ENSG00000241690,
TRAV8-2, TNK2, ENSG00000258677, MIR4734, BBS7-DT, TRAM2, ANAPC16, METAP1, RRN3P4, TEKT3, GATA6-AS1, TP73, ETFA, TRABD, MON1A, TOM1, ENSG00000229652, TCF7L2, DPP9, KCNH8, ENSG00000275210, PPP5C, IKZF5, CAMK4, CGAS,
AGAP2, CDC14B, ENSG00000272772, ENSG00000233966, ENSG00000244061, SH3TC1, LOC105371430, ZNF202, RNFT2, ODAPH, SHPK, ENSG00000254706, CIAPIN1, ENSG00000239969, H2BC21, NOVA2, POTEF, ENSG00000258044, ARMC2, GPRC5C, GIHCG, APLP2, DRD1, ENSG00000279799, ENSG00000218313,
PGK1, HK2, LOC101928994, MRO, LINC02541, TACR1, RARA, MYBPH, ENSG00000249092, ENSG00000231799, LPP-AS2, GPRIN1, KRT80, RDUR, ADM5, RNA5SP535, ZNF608, ENSG00000214347, ENSG00000250568, AC023302.1, MIR802, LOC124901194, TNRC6A, MIR200CHG, RNU6-1218P,
SCN9A, RPL9P12, ATP1A4, ENSG00000279504, ENSG00000238045, AHSA1, LINC01902, GABBR2, AP002358.1, DDX25, GNPDA2, FNDC3B, FBXO44, RPL36AP1, ENSG00000271443, AC022784.6, AL355810.1, DDX5, ENSG00000271353, ENSG00000241975, LINC03040, ENSG00000188850, PET100, QTMAN, ENSG00000262953,
AC015802.4, GPR142, HILPDA, AC008957.3, ENSG00000145979, ENSG00000243659, Z83851.1, ELAPOR2, AC010451.3, MTHFD1, GMPS, CTNS, AC009511.2, ARFGEF1-DT, FOXN1, SAA1, ENSG00000251484, VTA1, MGLL, LOC100289037, TRAPPC5, RPS13, PIGS, ENOPH1, AKAP1-DT,
RGS19, IRAK2, VWCE, ST7L, AC092669.1, IGIP, SEC23B, BIRC5, IFT122, RNU1-8P, TAB2, ENSG00000260000, THNSL1, RN7SL716P, H2AC10P, TCF3, ENSG00000278104, ENSG00000234017, FAM174A-DT, MIR6781, CHIT1, MIR1302-8, ZNF234, GBE1, LGALS8,
MIR4328, RPS18P3, PFKFB4, CEP78, AC107958.3, ITGA2, ENSG00000276116, RHBDL2, MIR618, RGS16, ENSG00000254984, AC004895.1, AXL, CPT1C, ENSG00000271779, AC048341.2, NARS1, G2E3-AS1, POLG, PPBPP2, PLA2G4C, AC099508.1, HSP90AB1, PRKCZ, ENSG00000258704,
BLZF1, MIR6828, ENSG00000243193, CCRL2, AC008840.1, PGAP3, ZNF833P, ENSG00000254892, VPS37A, DAAM1, AL359091.3, ZNF321P, PTPN7, AL161640.1, PTK6, PDGFA-DT, CEP135, ENSG00000215283, PIK3C2A, MAHAC, AC004869.2, ZFP28, ENSG00000237685, HMBS, MAP3K15,
FAM66C, RNA5SP44, FLNB-AS1, ENSG00000234311, TBCEL, RNA5S11, METTL13, SBF1P1, ENSG00000213355, EML2-AS1, ENSG00000213881, S100PBP, ENSG00000261832, LOC102724220, ENSG00000273270, SYNGR1, LOC124900291, ENSG00000278388, SNORA73, SLC66A1LP, AC092143.2, GPR3, ENSG00000256790, GREM1-AS1, RPS12P31,
ENSG00000248772, ENSG00000249400, TEC, ENSG00000227453, ZNF347, LOC124900430, C12orf57, RPL6, TTBK1, PARP4, ENSG00000267526, ENSG00000280852, AC008982.2, TAS2R1, ENSG00000254496, ENSG00000279756, GTF3C5, THUMPD1, HOXD11, COL5A2, ENSG00000228839, ENSG00000218537, AL133299.1, COQ9, NAPSB,
SLC10A5, TNRC18, ENSG00000229473, SYCE2, ENSG00000282501, ENSG00000230098, DEMA1, AC092634.4, SPIN2B, ENSG00000279480, GIPC1, SYCE3, RABAC1, AC097518.1, DTX3, ENSG00000225422, AC008522.1, ENSG00000233347, PIGO-AS1, GTF2IP12, AC010913.1, VKORC1L1, CERS6, ZDHHC8, PHOX2B,
SDHD, RALGDS, AC233992.1, ENSG00000258493, PDE6D, ENSG00000248590, TMEM9, LINC01629, LINC00334, WDR26, ENSG00000280196, LUZP1, ZSWIM4, BRPF3, DPF1, MOSMO, SHISA3, RNU6-583P, RNU6-433P, HPSE2, YWHAQ, HCG11, ENSG00000281769, FBXW12, NR2E3,
RPS7P3, ENSG00000267178, MGRN1, CD80, CST9L, MTHFD2P7, SNORA37, AL121987.1, TMEM97, CYB561A3, LINC01581, AL449423.1, COL9A1, ZNF616, LOC122394732, KLHL29, MREG, SH2B1, CLIP1, KCNJ4, ENSG00000278667, CPS1, ENSG00000230409, NALCN-AS1, TSSK2,
CLHC1, MYD88, RNU6-933P, ENSG00000264845, MIR3199-2, MDP1, BTBD7, SRR, EHF, AC104564.4, SH2D3C, ENTPD1-AS1, ARRDC3-AS1, RNF103-CHMP3, UBXN2B, CNTFR, AL160286.3, AL031432.3, AP003068.3, SIRT3, ZBTB20, VN1R2, USP38, LINC00536, ENSG00000258552,
DPPA4P2, CARF, RNVU1-28, AC027644.3, DSCC1, ERMARD, MIR4783, YBX3, ENSG00000227573, RPS15P2, AC009686.1, PNPLA4, GAREM2, RNVU1-6, METTL2A, SFTA3, C22orf39, OR7E14P, AC068790.5, ENSG00000234085, ENSG00000283000, KRABD4, NRF1, RDH10-AS1, MAP3K20-AS1,
ERVK3-1, SCARA5, RRAGC, RBM5, MCMDC2, RN7SKP178, AC027682.4, SAT1-DT, MMADHC-DT, CHRNG, ARRDC1, TNIP1, AC010776.2, IL18, ENSG00000248682, CAB39, LOC124903398, RNF214, ADAM21P1, ENSG00000279021, CYP1B1-AS1, BNIP2, ENSG00000236200, WIPF3, SNORD21,
FOXH1, CYB5R1, SNORA49, FCGR3A, ENSG00000272172, MNX1, IDH3A, LOC124904686, ENSG00000269032, ECRG4, TMEM39B, NUDT16L2P, AL353732.1, PKP3, PDE9A, NAT16, JMJD6, PMP22, TBC1D31, ENSG00000283241, SELENOV, AC003092.1, CUL4A, C5orf52, ADGRD1,
COL6A3, MTMR3, F12, MPP1, KRT18P68, AKNA, RHBDF2, POTEH, GPR85, RDH10, INTS1, ADORA2B, LINC01350, LOC124909376, AC004156.1, THG1L, USP7-AS1, TRGV11, ENSG00000237645, AC008667.4, KIF13A, UBAC1, ENSG00000282111, AL022067.1, MIR5684,
WDR18, NPAT, ENSG00000257237, MAPK6-DT, ENSG00000266501, FPR1, BX323046.1, LINC02900, CHIA, LIPF, IFNAR2, UVSSA, EXD1, RN7SL454P, FECH, BOD1L1, TEFM, AD000671.3, SCGN, GPC5, FAM120AOS, AC022196.1, SNRPGP16, SH3PXD2A, ENSG00000270423
